Gene list: HCC1954
Species: Homo sapiens
Database: Harmonizome dataset COSMIC Cell Line Gene CNV Profiles
Set type: cell line
Association: gene-cell line associations by copy number variation of gene across cell lines
Measurement: copy number variation by microarray

High copy number (391):
NREP-AS1 PRR7 LMAN2 HK3 MXD3 GRK6 RAB24 STARD4-AS1 RGS14 STARD4 SLC34A1 NREP PRR7-AS1 CAMK4 PFN3 UNC5A F12 SEMA6A PRELID1 MIR340 MGAT1 GFPT2 CNOT6 OR2V1 TRIM41
FLT4 RASGEF1C BTNL8 MIR4638 OR2Y1 HEIH TRIM52 RNF130 RACK1 SNORD96A BTNL9 SCGB3A1 OR2V2 LINC00847 TRIM7 MAPK9 ZFP62 SNORD95 CES1 YAF2 ZCRB1 PPHLN1 SNAPC3 TTC39B PRICKLE1
FSBP RAD54B GEM LAPTM4B RIDA MIR378D2 POP1 NIPAL2 VIRMA RPL30 CDH17 SNORA72 PDP1 RBM12B-AS1 CIBAR1 RBM12B KCNS2 TMEM67 CIBAR1-DT LOC100288748 MTDH DPY19L4 ESRP1 TSPYL5 STK3
INTS8 TRIQK LINC02906 OSR2 MIR4533 TP53INP1 MIR3150B EDN3 RUNX1T1 SDC2 UQCRB NDUFAF6 FLJ46284 CPQ CCNE2 LOC100500773 PPP1R3D FAM217B PTDSS1 ZNF74 SYCP2 GDF6 PLEKHF2 MIR3150A CDH26
RAB22A MIR646HG CFAP418 GNAS MED15 SLMO2-ATP5E CTSZ APCDD1L PHACTR3 ATP5F1E OTUD6B TUBB1 VAPB NELFCD MIR4661 NPEPL1 SCARF2 ZNF831 LOC100506384 PPP4R1L KLHL22 STX16 BCRP2 APCDD1L-DT PRELID3B
SLC26A7 SERPIND1 P2RX6P SNAP29 VPS13B PI4KA DCAF4L2 MIR296 MIR298 SLC7A4 GNAS-AS1 POM121L4P TMEM191A PIP4P2 LRRC74BNL CRKL THAP7-AS1 THAP7 CDH4 P2RX6 LZTR1 AIFM3 RSPO2 EMC2 EIF3E
CBLN4 LRRC3C GSDMA ORMDL3 TMEM74 ANGPT1 KCNV1 ABRA GSDMB OXR1 UTP23 RAD21-AS1 MIR3610 CDK12 RAD21 AARD EIF3H ZPBP2 LRRC14B PLEKHG4B NEUROD2 AHRR IRX2 PDCD6 IRX4
EXOC3-AS1 IRX2-DT SLC12A7 CCDC127 NKD2 MIR4635 MIR4457 LOC100506688 CLPTM1L SDHA SLC30A8 MIR4277 SLC6A19 MRPL36 TPPP NDUFS6 TRIP13 PPP1R1B LOC100996325 SLC9A3 EXOC3 MIR4456 CEP72 MED30 SLC9A3-OT1
TERT STARD3 SDHAP3 LOC728613 SLC6A3 LPCAT1 SLC6A18 SAMD12-AS1 PNMT TCAP MIEN1 EXT1 ERBB2 MIR4728 PGAP3 GRB7 IKZF3 SACK1A ZHX2 SACK1A-AS1 SAMD12 DERL1 MIR4663 C8orf76 DEPTOR
RNF139 SNTB1 ZHX1 TYW2 FBXO32 ATAD2 MTBP NTAQ1 TATDN1 MTSS1 TMEM65 NDUFB9 COL14A1 MRPL13 SNORA31 ZNF572 MYEOV WASHC5 SQLE FGF4 CCDC26 FGF19 CCND1 LTO1 BTNL3
COMMD10 TMED7 ATG12 NSD1 CDO1 UIMC1 TMED7-TICAM2 PJA2 FGFR4 LVRN ARL14EPL AP3S1 TICAM2 ZNF346 FEM1C LOC100133331 PIWIL4 MAN2A1 LOC100132062 ANKRD49 AMOTL1 MRE11 GPR83 FUT4 LOC100289673
SESN3 KDM4E SRSF8 CWC15 KDM4D ENDOD1 CYYR1 CTSC SNORD27 SH3GL2 ADAMTS20 ADAMTSL1 MIR3152 GXYLT1 LINC03041 KDM4C PSIP1 PUS7L RNY5 TWF1 IRAK4 PLEKHA8P1 CER1 LOC389705 FREM1
MIR4693 BNC2 CNTLN SMARCA2 VLDLR KCNV2 GLIS3-AS1 GLIS3 PUM3 CCDC171 DBX2 ANO6 SLC2A13 RACGAP1P1 JAK2 GLDC INSL6 MIR101-2 DDI1 PDZRN4 PTPRD RFX3 NFIB LINC00583 TMEM117
ZDHHC21 RLN1 RLN2 RCL1 AK3 TPD52L3 UHRF2 PLPP6 LRRK2 CDC37L1 INSL4 SLC1A1 IL33 SPATA6L PDGFD PCAT1 LURAP1L NELL2 PDCD1LG2 CD274 MATN2 CNTN1 TYRP1 MPDZ PLGRKT
RANBP6 MUC19 MIR4665 MLANA BRD10 ERMP1 MIR1206 MMP27 WTAPP1 DYNC2H1 MMP12 DCUN1D5 MMP1 MMP3 MMP10 MMP13 MMP8 CEP126 LRRC69 MIR1205 MIR1207 MIR1208 BIRC3 YAP1 BIRC2
MMP16 TMEM64 CFAP300 MMP20 TMEM123 MMP7 NECAB1 HLA-DRB6 HLA-DRB1 HLA-DRB5 LINC02912 MIR2053 BRD9 CSMD3 MIR1204 PVT1

Low copy number (13):
- POTEH (POTE ankyrin domain family member H)
- SLCO1B1 (solute carrier organic anion transporter family member 1B1)
- SLCO1B7 (solute carrier organic anion transporter family member 1B7 (putative))
- PDE3A (phosphodiesterase 3A)
- LOC100506393
- SLCO1C1 (solute carrier organic anion transporter family member 1C1)
- HARBI1 (harbinger transposase derived 1)
- AMBRA1 (autophagy and beclin 1 regulator 1)
- SLCO1A2 (solute carrier organic anion transporter family member 1A2)
- IAPP (islet amyloid polypeptide)
- SLCO1B3 (solute carrier organic anion transporter family member 1B3)
- CES1P1 (carboxylesterase 1 pseudogene 1)
- ALG1L2 (ALG1 chitobiosyldiphosphodolichol beta-mannosyltransferase like 2)
